PRX (Homo sapiens): relations recorded in MSigDB transcription factor motif sets

PRX has its expression controlled by AHR; ATF3; BACH1; BACH2; EGR1; EGR2 [PMID 9418958, 11133365, 11157804, 11394999, 11430802, 12799134 and 3 more]; EGR3; FOXA1; FOXI1; FOXJ1; FOXO4; JUN; MEF2A; NFE2L2; NR3C1; PITX2; PPARA; RELA; SMAD1; TEAD1; VDR; ZIC2; ZIC3.